PMC8390679-41467 2021 25186 MOESM5 ESM.xlsx-HOXD4-Unnamed 8 HOXD4
Homo sapiens, Enrichr library Rummagene transcription factors

Study: PMC8390679
Set type: gene sets mined from supplementary tables of open-access papers
Resource: https://rummagene.com/

Genes (34):
RARG, PSAT1, MAT2B, CDX2, RYBP, SPHK1, HOXA3, SORL1, TSTD1, TM7SF2, FIZ1, AGO4, NAP1L3, FAM149A, SENP2, HOXD4, CCPG1, STAU2, ATRNL1, MCUR1, BRAF, KAZN, KIAA1217, SLC6A15, KIFC3,
PALM, NT5M, USP34, HOXB7, ADGRB3, GPAT3, JDP2, LZTS3, CYP1A1
